Organism: Homo sapiens
Source: GenCC gene-disease validity submissions

Genes (1):
- RNU4ATAC (RNA, U4atac small nuclear): moderate (autosomal recessive, Ambry Genetics); definitive (autosomal recessive, ClinGen) PMID:21474760 PMID:21474761; strong (autosomal recessive, PanelApp Australia) PMID:12605445 PMID:23794361; strong (autosomal recessive, Broad Center for Mendelian Genomics) PMID:21474760 PMID:26522830

Disease: RNU4ATAC spectrum disorder
Identifier: MONDO:0100558
